# regulation of kinetochore assembly (GO:0090234)

Organism: Homo sapiens
Source: miEAA, GO Annotations indirect mature

microRNAs (56):
hsa-miR-92a-3p hsa-miR-4322 hsa-miR-744-5p hsa-miR-633 hsa-miR-4729 hsa-miR-1284 hsa-miR-222-3p hsa-miR-6759-5p hsa-miR-3620-5p hsa-miR-488-3p hsa-miR-221-3p hsa-miR-361-5p hsa-miR-1587 hsa-miR-4492 hsa-miR-10a-5p hsa-miR-18b-5p hsa-miR-92b-3p hsa-miR-6829-5p hsa-miR-769-3p hsa-miR-302c-3p hsa-miR-363-3p hsa-miR-218-5p hsa-miR-5001-5p hsa-miR-4265 hsa-miR-4741
hsa-miR-4498 hsa-miR-18a-5p hsa-miR-16-5p hsa-miR-4656 hsa-miR-19a-3p hsa-miR-548v hsa-miR-187-5p hsa-miR-6762-3p hsa-miR-4325 hsa-miR-93-3p hsa-miR-520f-3p hsa-miR-512-3p hsa-miR-1914-5p hsa-miR-25-3p hsa-miR-510-3p hsa-miR-4473 hsa-miR-367-3p hsa-miR-7703 hsa-miR-151a-3p hsa-miR-4296 hsa-miR-5696 hsa-miR-32-5p hsa-miR-548n hsa-miR-4796-5p hsa-miR-762
hsa-miR-581 hsa-miR-5701 hsa-miR-137-3p hsa-miR-640 hsa-miR-6796-5p hsa-miR-4675
